# AADN04008741.1

Organism: Gallus gallus
Source: miEAA, miRBase Chromosomes mature

microRNAs (2):
gga-miR-12266-3p, gga-miR-12266-5p
